Set: HP_GLOBOZOOSPERMIA
Species: Homo sapiens
Database: MSigDB 2026.2.Hs, Human Phenotype Ontology
Description: Globozoospermia. Any structural anomaly of the acrosome resulting in a round sperm head. [https://orcid.org/0000-0002-0736-9199, MP:0002686]
Exact source: HP:0012205

Members (9):
CCIN SPATA16 SPACA1 ZPBP CATSPERT GGN CCDC62 CT55 DPY19L2
